# cellular response to ionizing radiation (GO:0071479)

Organism: Mus musculus
Source: miEAA, GO Annotations indirect mature

microRNAs (75):
- mmu-miR-106b-5p
- mmu-miR-10a-5p
- mmu-miR-10b-5p
- mmu-miR-1195
- mmu-miR-124-3p
- mmu-miR-129-5p
- mmu-miR-130b-3p
- mmu-miR-134-5p
- mmu-miR-138-5p
- mmu-miR-141-3p
- mmu-miR-146b-5p
- mmu-miR-15a-5p
- mmu-miR-17-5p
- mmu-miR-181b-5p
- mmu-miR-185-5p
- mmu-miR-186-5p
- mmu-miR-1943-5p
- mmu-miR-195a-5p
- mmu-miR-199a-5p
- mmu-miR-19b-3p
- mmu-miR-200a-3p
- mmu-miR-200b-3p
- mmu-miR-200c-3p
- mmu-miR-204-5p
- mmu-miR-20a-5p
- mmu-miR-217-5p
- mmu-miR-22-3p
- mmu-miR-23a-3p
- mmu-miR-24-3p
- mmu-miR-27a-3p
- mmu-miR-291a-3p
- mmu-miR-291b-3p
- mmu-miR-294-3p
- mmu-miR-295-3p
- mmu-miR-29b-2-5p
- mmu-miR-29b-3p
- mmu-miR-301b-3p
- mmu-miR-302d-3p
- mmu-miR-3065-5p
- mmu-miR-3082-5p
- mmu-miR-3089-5p
- mmu-miR-324-3p
- mmu-miR-328-3p
- mmu-miR-329-3p
- mmu-miR-339-5p
- mmu-miR-340-5p
- mmu-miR-342-3p
- mmu-miR-3473a
- mmu-miR-34a-5p
- mmu-miR-34b-5p
- mmu-miR-362-3p
- mmu-miR-369-5p
- mmu-miR-377-3p
- mmu-miR-3971
- mmu-miR-425-5p
- mmu-miR-466d-5p
- mmu-miR-466f-3p
- mmu-miR-466i-3p
- mmu-miR-466i-5p
- mmu-miR-466k
- mmu-miR-466l-5p
- mmu-miR-466m-3p
- mmu-miR-466o-3p
- mmu-miR-467f
- mmu-miR-511-3p
- mmu-miR-665-3p
- mmu-miR-669f-3p
- mmu-miR-686
- mmu-miR-706
- mmu-miR-709
- mmu-miR-741-3p
- mmu-miR-7b-5p
- mmu-miR-804
- mmu-miR-882
- mmu-miR-9-5p
